Organism: Mus musculus
Source: Gene Ontology annotations
Aspect: biological process
Evidence codes: IEA electronic annotation; ISO sequence orthology

Genes annotated directly (1):
- Casp9 (caspase 9): involved in, ISO; IEA

Further genes annotated to more specific terms (5):
- Cdh1 (cadherin 1)
- Jup (junction plakoglobin)
- Ctnnb1 (catenin beta 1)
- Ctnna1 (catenin alpha 1)
- Brca1 (breast cancer 1, early onset)

GO term: response to indole-3-methanol
Any process that results in a change in state or activity of a cell or an organism (in terms of movement, secretion, enzyme production, gene expression, etc.) as a result of an indole-3-methanol stimulus.
Identifier: GO:0071680
Synonyms: response to indole-3-carbinol
Parent terms: is a response to alcohol; is a response to nitrogen compound
Child terms with annotated genes: cellular response to indole-3-methanol (5)
